PC(22:4(7Z,10Z,13Z,16Z)/22:1(13Z))
Homo sapiens, Harmonizome dataset HMDB Metabolites of Enzymes

Link: http://www.hmdb.ca/metabolites/HMDB08644
Set type: metabolite
Association: protein-metabolite associations by manual literature curation
Measurement: association by literature curation

Genes (77):
- ABCB4 (ATP binding cassette subfamily B member 4)
- APOA5 (apolipoprotein A5)
- ARFGAP1 (ARF GTPase activating protein 1)
- ATP10A (ATPase phospholipid transporting 10A (putative))
- ATP10B (ATPase phospholipid transporting 10B (putative))
- ATP10D (ATPase phospholipid transporting 10D (putative))
- ATP11A (ATPase phospholipid transporting 11A)
- ATP11B (ATPase phospholipid transporting 11B (putative))
- ATP11C (ATPase phospholipid transporting 11C (ATP11C blood group))
- ATP8A1 (ATPase phospholipid transporting 8A1)
- ATP8A2 (ATPase phospholipid transporting 8A2)
- ATP8B1 (ATPase phospholipid transporting 8B1)
- ATP8B2 (ATPase phospholipid transporting 8B2)
- ATP8B3 (ATPase phospholipid transporting 8B3)
- ATP8B4 (ATPase phospholipid transporting 8B4 (putative))
- ATP9A (ATPase phospholipid transporting 9A)
- BDH1 (3-hydroxybutyrate dehydrogenase 1)
- CEPT1 (choline/ethanolamine phosphotransferase 1)
- CHKA (choline kinase alpha)
- CHPT1 (choline phosphotransferase 1)
- CLC (Charcot-Leyden crystal galectin)
- LCAT (lecithin-cholesterol acyltransferase)
- LPCAT1 (lysophosphatidylcholine acyltransferase 1)
- LPCAT2 (lysophosphatidylcholine acyltransferase 2)
- LPCAT3 (lysophosphatidylcholine acyltransferase 3)
- LRAT (lecithin retinol acyltransferase)
- LYPLA1 (lysophospholipase 1)
- LYPLA2 (lysophospholipase 2)
- MOGAT2 (monoacylglycerol O-acyltransferase 2)
- PCTP (phosphatidylcholine transfer protein)
- PCYT1A (phosphate cytidylyltransferase 1A, choline)
- PCYT1B (phosphate cytidylyltransferase 1B, choline)
- PEBP1 (phosphatidylethanolamine binding protein 1)
- PEBP4 (phosphatidylethanolamine binding protein 4)
- PEMT (phosphatidylethanolamine N-methyltransferase)
- PITPNA (phosphatidylinositol transfer protein alpha)
- PITPNB (phosphatidylinositol transfer protein beta)
- PITPNM1 (phosphatidylinositol transfer protein membrane associated 1)
- PITPNM2 (phosphatidylinositol transfer protein membrane associated 2)
- PITPNM3 (PITPNM family member 3)
- PLA2G10 (phospholipase A2 group X)
- PLA2G12A (phospholipase A2 group XIIA)
- PLA2G12B (phospholipase A2 group XIIB)
- PLA2G15 (phospholipase A2 group XV)
- PLA2G1B (phospholipase A2 group IB)
- PLA2G2A (phospholipase A2 group IIA)
- PLA2G2C (phospholipase A2 group IIC)
- PLA2G2D (phospholipase A2 group IID)
- PLA2G2E (phospholipase A2 group IIE)
- PLA2G2F (phospholipase A2 group IIF)
- PLA2G3 (phospholipase A2 group III)
- PLA2G4A (phospholipase A2 group IVA)
- PLA2G4B (phospholipase A2 group IVB)
- PLA2G4C (phospholipase A2 group IVC)
- PLA2G4D (phospholipase A2 group IVD)
- PLA2G4E (phospholipase A2 group IVE)
- PLA2G4F (phospholipase A2 group IVF)
- PLA2G5 (phospholipase A2 group V)
- PLA2G6 (phospholipase A2 group VI)
- PLB1 (phospholipase B1)
- PLCD3 (phospholipase C delta 3)
- PLD1 (phospholipase D1)
- PLD2 (phospholipase D2)
- PLD3 (phospholipase D family member 3)
- PLD4 (phospholipase D family member 4)
- PLD6 (phospholipase D family member 6)
- PLSCR1 (phospholipid scramblase 1)
- PLSCR2 (phospholipid scramblase 2)
- PLSCR3 (phospholipid scramblase 3)
- PLSCR4 (phospholipid scramblase 4)
- PLSCR5 (phospholipid scramblase family member 5)
- PLTP (phospholipid transfer protein)
- PNPLA6 (patatin like domain 6, lysophospholipase)
- PTDSS1 (phosphatidylserine synthase 1)
- SCGB1A1 (secretoglobin family 1A member 1)
- SGMS1 (sphingomyelin synthase 1)
- SGMS2 (sphingomyelin synthase 2)
